Set: ErbB Signaling Pathway(Homo sapiens)
Species: Homo sapiens
Database: Harmonizome dataset WikiPathways Pathways 2014
Link: http://www.wikipathways.org/instance/WP673_r80202
Set type: pathway

Genes (54):
ABL1, AKT3, ARAF, AREG, BAD, BCL2L11, BTC, CAMK2A, CBLC, CCND1, CDKN1A, CDKN1B, CRK, EGF, EGFR, EIF4EBP1, ELK1, ERBB2, ERBB3, ERBB4, EREG, FOXO1, GAB1, GRB2, GSK3B,
HBEGF, HRAS, JUN, KRAS, MAP2K1, MAP2K7, MAPK1, MAPK8, MDM2, MTOR, MYC, NCK1, NRG1, NRG2, NRG3, NRG4, PAK4, PDK1, PIK3R5, PLCG1, PRKCA, PTK2, RPS6KB1, SHC2, SOS1,
SRC, STAT5A, TGFA, TP53
